Kinase: GRK2 (G protein-coupled receptor kinase 2)
Species: Homo sapiens
Database: KEA3, PhosphoSitePlus 2021 library
Content: substrates from PhosphoSitePlus

Substrates (24):
ADRA1D MSN RDX MAPK14 EDNRA OPRM1 SSTR5 NPFFR2 TP53 SMAD2 OPRL1 SNCA FZD6 CLTB ADRB2 EZR IGF1R SLC9A5 OPRD1 KCNIP3 TBXA2R HRH1 ADIPOR1 CHRM2
